Organism: Homo sapiens
Source: ChEA3 tissue library, fibroblast
Content: genes co-expressed with the factor in samples of this tissue

Co-expressed genes (300):
NYAP2 PRSS40A TINAG NDUFS5P5 AC007325.1 TMEM239 SIDT1 CYCSP2 RSPH10B2 RSPH10B CCDC157 RP11-476C8.2 GYG2P1 MTND5P20 EYS RP11-307A17.2 TMEM105 PTPN7 AC006355.3 IYD PDE6A CEACAM22P GGT6 RP11-153M7.3 SLC14A2
PRRG4 FAM47E TBC1D27P RP1-274L7.4 COL28A1 CH17-472G23.2 NLRP12 TRPV1 RP11-436M15.1 OTUD6A FREM3 AC156455.2 HSPB3 OR6A2 CATSPER2P1 SLIT1 C2orf81 SEC14L4 DNAH7 CLEC4M PRR19 ANKLE1 CR1 TCF23 RASSF6
RP11-375N9.2 RP11-382D8.5 MZB1 PMCHL1 LRRC27 C2orf80 RP11-402K9.1 ADGRG2 NANOGNBP2 C4BPB FBXW12 MDS2 STMND1 GADL1 HTR3B APOC1P1 AKR1B15 EPS15P1 ARHGAP15 RP1-128M12.3 SLFN12L WNT9B CFAP107 UTS2B RP11-231P20.2
TRPM6 TCAM1P ITGA2B CDC20B RP11-583F2.1 ZNF471 FRMPD3 RP1L1 TRA2A UGT2A1 ABCA13 HTRA4 DNAAF1 SLC47A2 CD300LG ACSM2A AC008072.1 CFAP97D1 MKRN9P ZDHHC8BP GP2 CDH17 GOLGA8DP RP11-339B9.1 ANKRD45
LILRA6 ST18 BNIP3P37 MEFV SLC22A25 SPATA6L RP5-1000K24.2 LGALS4 RPL21P121 IKZF3 RAP2B CTC-281F24.3 FAM153B OR4A14P NOS2P3 CD163 LY9 CCDC30 TSLIG3C OR1J1 HERC2P4 CTCFL RPAP1 RPL7AP65 MYO1F
CTD-2007H13.1 AL365202.1 CSNK1A1 SPCS2P4 CATSPERB KCNJ14 USE1 IRGM IL23R SLC30A2 IGHVII-30-43 CAPZA1 GNRHR2 PAEP AC110926.4 TERB1 LINC02898 SPATA33 SLC26A8 FTL SACK1F CA6 KLK10 ZNF169 CLEC3A
KRT42P MAPK1IP1L SGSM1 AGXT CCDC88B RP11-484L7.2 SDR42E1 PTH2R VSIG1 CIROZ HTN1 ATP1A4 REXO1L1P PON3 CHP1 EIF4E2P1 PINLYP TPH2 GRM7 LRMDA SFTPB SLC52A3 C8orf34 SERPINA10 TRIM58
PSME2P2 TAF1L TMEM52B CTTN LPAL2 RP11-536C10.3 TMIGD2 AL353898.1 WBP2NL ZNF345 ZNF396 SLC60A2 KNG1 TASL PSPN NCMAP TLCD3B TLR7 NR1I3 UNC80 BORCS8 AC064836.3 CCDC83 SLC36A2 ACOT11
XXBAC-BCX105G6.12 OR7E94P PAN3 SIGLEC10 SIGLEC8 FGD5P1 EPPIN SLC51A DET1 XKR9 YWHAQP5 CTB-134H23.3 CACNB4 EEF1GP1 RP11-515E23.1 MTCO2P8 STARD8 AC073333.1 PSG10P HERC2P8 TAPBP PRR27 WDR97 CCL22 FUT6
CLEC7A PATE4 HERC2P5 RP11-466F5.6 GLIPR1L2 MIOX TNFRSF9 PLA2G2D IAH1 INGX ANXA13 SCART1 MAGEB10 HRH4 NIBAN3 MYLK4 KIR3DX1 LCLAT1 MYO15A CLEC4C AC114776.1 SRARP RP11-586D19.1 CTD-2501B8.1 CYP2B7P
SDHCP1 TBL1XR1 PDLIM1P4 SLC34A2 CARD14 GPR82 RP3-449O17.1 RP11-551L14.4 LILRB1 IPCEF1 NLRP11 RPL5P1 CAGE1 MYLK3 RDH16 RP11-624J6.2 OPRM1 AC016712.1 AC005480.1 DMBT1L1 ALDH1L1 SLC50A1 ARL11 NOTCH4 TRIM73
AC017081.1 AC017081.3 HARBI1 SLC19A3 AARD CTD-2547L16.3 CYP4F8 FAM227A EIF3EP2 DOCK5 AC067945.3 ONECUT3 PYGM PLN C1orf174 MAST3 RP11-169L17.3 CFAP221 OPRD1 RP13-198D9.4 VSTM1 CNP SPN RP11-111F16.2 PCDHGA8

Transcription factor: ZNF341 (zinc finger protein 341)
